Gene list: Mel270
Species: Homo sapiens
Database: Enrichr library DepMap CRISPR GeneDependency CellLines 2023
Set type: genes whose CRISPR knockout reduces the fitness of a cancer cell line
Resource: https://depmap.org/

Genes (387):
ABHD17A, ABRAXAS1, ACAA1, ADAMTS5, ADSS2, AKIRIN1, AMY2A, ANKRA2, ANP32E, AP1G2, APOC1, APRT, ARHGEF11, ARMC10, ARPC5, ASCC3, ATP12A, ATP13A1, ATP5MC1, ATP5ME, ATP5MK, ATP5PF, AURKAIP1, BARD1, BCAR1,
BGLAP, BRI3BP, BTG1, C17orf58, C18ORF21, C1orf53, C22orf39, C8orf33, CAPS, CASC3, CATSPER1, CCDC12, CCDC60, CCDC9, CCND3, CDC14B, CDC25A, CDC42EP2, CEACAM16, CENPX, CER1, CFAP410, CHD8, CLCC1, CLIP1,
CMC1, CNBP, CNIH4, CNOT6L, COA3, COG4, COG6, COL20A1, COQ2, CORO1A, COX11, COX18, CRACR2B, CSDE1, CYB561D1, CYP27B1, DBF4B, DCAKD, DDN, DEFB129, DFFB, DHX30, DMRTB1, DNAJA1, DOLK,
DPM2, DPM3, DRAP1, EED, EEF1AKMT3, EEFSEC, EIF4EBP1, ELAPOR1, ELMOD3, ELOA, EPC1, EXOC8, FAAH, FAAP20, FAM162A, FAM167B, FAM168A, FAM50A, FANCM, FERMT2, FKBP11, FNDC10, FPGS, GADD45A, GCN1,
GFRA4, GJA5, GLI4, GLRX3, GLRX5, GNAQ, GOLGA6L6, GOLGA8N, GON4L, GPR62, GRIN3A, GRXCR2, H1-2, H2AC7, H2AZ2, H3C1, HARS2, HENMT1, HIPK1, HNF1B, HOXC10, HOXC9, HOXD13, HSD3B1, HSF2BP,
HSP90AB1, HSPA6, HUS1, ICMT, IGF1R, ILK, INS, INTS10, IP6K1, IPPK, IRF2BP1, IRS2, ISCA1, ISG15, ISYNA1, ITPR3, JMJD6, JUNB, JUND, KAT7, KATNB1, KCNK12, KIAA2013, KLF16, KLHL27,
KMT5B, KRTAP4-3, KRTAP4-6, KRTAP9-6, LARP4, LDLR, LEMD3, LEPR, LIAS, LRRC25, LRRC3C, LRRC57, LTB4R, MAP3K11, MAP3K3, MARCHF8, MAST4, MBNL1, MC1R, MCCD1, MCIDAS, MDM2, MED19, MEN1, METTL17,
METTL5, MICOS13, MIF4GD, MIMS1, MLX, MRPL17, MRPL51, MRPL58, MRPS18C, MRPS30, MSRB1, MT1X, MUC20, MYG1, MYLK2, MZF1, NAA30, NAA38, NACA2, NAGPA, NAPRT, NCKAP5L, NCOA4, NDUFA13, NDUFA6,
NDUFB11, NDUFB6, NDUFB8, NDUFS2, NDUFV1, NFKBIE, NOAZFP, NOSIP, NPEPPS, NSUN5, OGFR, OLFML3, OR4D2, OR4K1, OR4N2, OR6C3, OR7G2, PABIR1, PAGR1, PAQR6, PCDH19, PDCD5, PDS5A, PDZD8, PET117,
PEX1, PEX11B, PEX14, PEX5L, PFAS, PFKFB4, PGBDF, PGRMC1, PHF23, PIGW, PIK3CB, PKIG, PLEKHM1, PNKP, POFUT1, POLE3, POLE4, POM121, PPM1G, PRDM10, PRKAR2A, PSMG1, PTGER1, PTTG1, PUS3,
PXMP4, QTRT1, RABL2A, RAC3, RANBP1, RASSF7, RC3H1, RCC1L, RDH14, RICTOR, RMND5A, RNF10, RNF166, RNF168, RNF181, RNF223, RPE65, RPIA, RTN3, RUNX3, SAMHD1, SAP130, SAP30L, SCAF1, SCG5,
SCNM1, SDHAF1, SELENOH, SEPHS2, SGSM2, SH3PXD2A, SHC1, SHLD2, SIGLEC7, SIKE1, SIX1, SLC16A5, SLC17A9, SLC25A1, SLC25A18, SLC25A28, SLC25A38, SLC25A51, SLC25A52, SLC35D2, SLC3A2, SLC44A3, SLC6A8, SLF2, SLFNL1,
SLMAP, SMTN, SNAP29, SOX10, SOX9, SPAG8, SPCS1, SPMAP1, SRRD, STAMBP, STARD7, STRADB, SUZ12, SV2C, SVBP, TADA3, TAF13, TAF1D, TAFAZZIN, TAOK3, TBC1D13, TBC1D9B, TBX1, TCERG1, TEFM,
TFAP2E, TGFB3, TIMMDC1, TIPRL, TKT, TLCD1, TM2D2, TMED5, TMEM11, TMEM130, TMEM140, TMEM276, TMEM38A, TMX2, TNNT1, TNPO1, TOMM20L, TOMM70, TOR2A, TPRKB, TRA2A, TRIM61, TRIM8, TRPM4, TSC22D2,
TSEN34, TSLIG3B, TSLIG3C, TULP2, TXLNG, TYW1, UBAP2, UBE2Q1, UBE2S, UBE2Z, UBR5, UCHL5, UNC119, UQCR11, UQCRQ, USP17L13, USP18, USP4, VOPP1, VPS54, VTI1B, VWA5B2, WARS2, WASHC3, WDR26,
WDR47, WDR83OS, XKR7, ZC3H13, ZFC3H1, ZFP36L1, ZMYM2, ZMYND8, ZNF320, ZNF687, ZZEF1, ZZZ3
